Organism: Nakaseomyces glabratus CBS 138
Source: Gene Ontology annotations
Aspect: molecular function
Evidence codes: IEA electronic annotation

Genes annotated directly (2):
- CAGL0H00682g: enables, IEA
- CAGL0L10582g: enables, IEA

GO term: Glc3Man9GlcNAc2 oligosaccharide glucosidase activity
Catalysis of the exohydrolysis of the non-reducing terminal glucose residue in the mannosyl-oligosaccharide Glc(3)Man(9)GlcNAc(2).
Identifier: GO:0004573
Synonyms: mannosyl-oligosaccharide glucosidase (processing A-glucosidase I) activity; trimming glucosidase I
Parent terms: is a alpha-glucosidase activity
